# syndromic microphthalmia 3

Organism: Caenorhabditis elegans
Source: Alliance of Genome Resources disease annotations
Evidence codes: IEA electronic annotation

A syndromic microphthalmia characterized by clinical anophthalmia or microphthalmia, with various extraocular symptoms that has material basis in heterozygous mutation in the SOX2 gene on chromosome 3q26.33.

Associated genes (1):
- sox-2 (HMG box domain-containing protein;Transcription factor sox-2): implicated via orthology, IEA based on SOX2 (Hsa)

Identifier: DOID:0111801
Synonyms: AEG syndrome; anophthalmia/microphthalmia-esophageal atresia syndrome; anophthalmia, cinical, with associated anomalies; anophthalmia clinical with associated anomalies; anophthalmia-esophageal-genital syndrome; anophthalmia microphthalmia esophageal atresia
Parent terms: is a autosomal dominant disease; is a syndromic microphthalmia; is a esophageal atresia; is a Nervous System Malformations
